# Disease of anatomical entity

Organism: Homo sapiens
Source: Enrichr library Jensen DISEASES
Set type: genes associated with a disease
Resource: http://diseases.jensenlab.org/

Genes (31):
ANXA1 ARNT2 ATP9A BAX CA10 CD300C CEP162 DDX21 GNA14 HMCN1 IKZF2 IL5 KCNU1 L3MBTL4 LINC01565 LRRC69 MIR646HG MSX2 MYO10 OR1L4 PDIA5 RGS9 RPH3A SGCZ SH2D4B
SOCS1 SPATA6 STX12 TNFRSF10B TSKU ZNF691
